Organism: Homo sapiens
Source: Enrichr library PFOCR Pathways 2023
Set type: genes read from a pathway figure of a published paper
Resource: https://pfocr.wikipathways.org/

Genes (59):
C1QA, C1QB, C1R, C1RA, C1RB, C1S, C1S1, C1S2, C3, C4A, C4B, C5, C6, C7, C8A, C8B, C8G, C9, CD28, CD40, CD40LG, CD80, CD86, CTSG, ELANE,
FCGR1, FCGR1A, FCGR2A, FCGR3, FCGR3A, FCGR3B, FCGR4, H2-AB1, H2-DMA, H2-DMB1, H2-DMB2, H2-EA, H2-EB1, H2-OA, H2-OB, HLA-DMA, HLA-DMB, HLA-DOA, HLA-DOB, HLA-DPA1, HLA-DPB1, HLA-DQA2, HLA-DQB1, HLA-DRA, HLA-DRB1,
HLA-DRB5, HLCS, IFNG, IGH, IL10, SNRPB, SNRPD1, TCN1, TNF

Gene list: PMC7310461 F3
Study: PMC7310461
